Set: TAL1 26923725 Chip-Seq MACROPHAGESS Mouse
Species: Mus musculus
Database: Enrichr library ChEA 2022
Study: PMID:26923725
Set type: target genes near binding peaks of a transcription factor in ChIP experiments
Resource: https://maayanlab.cloud/chea3/

Genes (44):
Gata3, Fa2h, Hsbp1, Mon1b, Abcc12, Triml2, Tbx15, Runx1, Polb, Rgl1, Slc25a15, Brdt, Dlgap2, Erc2, Cdh8, Isl1, Stox2, Ap3s1, Rpgrip1l, Cdyl2, Aga, Nrg1, Dbx2, Acta1, Epas1,
Tbc1d4, Drg1, Arhgap26, Maf, Csmd1, Thap1, Lemd2, Patz1, Rhou, Myom2, Tmem9b, Wwc1, Vip, Gdi2, Ppp1r12a, Klrc3, Il15, Tox3, Il20rb
